# immunodeficiency 87

Organism: Xenopus laevis
Source: Alliance of Genome Resources disease annotations
Evidence codes: IEA electronic annotation

A primary immunodeficiency disease that is characterized by a wide phenotypic variation and severity and that has material basis in homozygous mutation in the DEF6 gene on chromosome 6p21. Affected individuals usually present in infancy or early childhood with increased susceptibility to infections, often Epstein-Barr virus, as well as with lymphadenopathy or autoimmune manifestations, predominantly hemolytic anemia.

Associated genes (1):
- def6.L (DEF6, guanine nucleotide exchange factor L homeolog): implicated via orthology, IEA based on DEF6 (Hsa)

Identifier: DOID:0061057
Synonyms: IMD87; immunodeficiency 87 and autoimmunity
Parent terms: is a autosomal recessive disease; is a T cell deficiency; is a autoimmune disease
